Organism: Homo sapiens
Source: ChEA3 tissue library, heart
Content: genes co-expressed with the factor in samples of this tissue

Co-expressed genes (300):
SETD2, MED1, SYNRG, TJP1, BAZ1B, RFX7, LUZP1, NIPBL, TTC17, ZSWIM6, VEZT, ARHGAP32, ZNF134, ZSCAN22, ANKRD17, ZNF623, NUP153, ICE1, ZNF35, ATXN2, SP1, PTPN14, LATS1, ZNF852, BTBD7,
ZNF318, ZNF621, ZNF236, POLR3B, EBLN2, ATP6V0A2, PRRC2C, KIAA0753, ZNF532, CHD2, CREB3L2, ARID2, REST, CHD8, KANSL1, BRAP, ZSCAN25, CASP2, CNOT1, FAM120B, SGPL1, WAPL, TLK2, CSPP1, GEN1,
QSER1, RNF111, CTNND1, FARP2, SENP5, ZNF660, HEATR6, UTP20, ZNHIT6, FAM193A, SLX4IP, TNKS, ANKRD61, DICER1, PRR14L, DDX52, ZNF207, ACACA, DMTF1, PSTK, PIK3C3, RAPGEF6, KMT2A, ZNF587, CTD-2010I16.1,
RP11-677M14.6, HTT, HLCS, R3HDM1, TCF12, PIP5K1A, POFUT3, ZNF708, TOPBP1, PAXIP1, TAF2, DDI2, SLC35B4, LIN54, EMSY, MSH5, RP11-589M4.4, SPTAN1, SENP1, AHCTF1, ZBED6, ZNF473, IPO9, TEAD1, DDX55,
SIN3A, RAD54L2, NUP155, GATAD2B, PALS1, POLR3C, S100PBP, RP1L1, CCDC6, DDX18, MAK, CKAP5, CCDC77, CEP89, DHX8, JMJD1C, SCAF8, HUWE1, PSMD10P1, ZFC3H1, RAD18, CHD6, TTC3, SIMC1, ZNF571,
PRPF8, PIGCP1, ZNF430, ZNF85, RBL1, BPTF, TPM3P9, RP11-216N14.7, NR2C2, FIRRM, RP11-288H12.3, GON4L, ROR1, PHACTR4, NSD3, WWC2, NUP98, CENPC, RUFY2, SERTAD2, ARHGAP21, ZNF445, ANKRD45, PRDM10, MCM8,
DNAH10OS, ERC1, PRKD1, GPATCH8, RPGRIP1L, LRP6, MBD5, ZNF507, MTRFR, TAMM41, SLC60A2, PDZD8, MID1, DCTN5, SEC24B, INVS, ZNF552, NCOA6, EIF4G2, NCBP3, ZFYVE9, TMEM184C, SRD5A1, CAMSAP2, RNFT2,
RPRD2, FRS2, UTRN, RCOR1, ZKSCAN3, TCF20, MTMR2, LETM2, JADE3, CHRM5, TRIM5, MRTFB, HNRNPRP1, AREL1, SRFBP1, NCBP1, MPHOSPH9, FGD6, EMC3-AS1, DCP1B, NOL9, BCAS3, ZDBF2, MASP2, FBXW12,
NFYA, TET3, RFFL, MTOR, HMGXB4, WDR19, TRAPPC10, SMC1A, ZNF557, USP8, MDM4, DDX18P1, CAPRIN1, YEATS2, APPL2, DNAJC16, LDHAL6A, TRMT10B, MED23, MLLT10, ITSN1, TLK1, TMTC2, DCDC2B, ZNF426,
ZMYM4, MED14, RNF38, WDR35, RBSN, ZBTB24, TMED8, PPP1R10, CSTF3, ZNF669, LPIN2, ERCC6L2, SUPT20H, USP32, BDP1, DUSP11, HELB, LARS1, PHLPP2, SLC37A3, TMPPE, CBX5, ZNF124, TSSK4, ZNF280C,
ZSCAN29, MED13L, CDK13, TCEANC2, TNRC6C, RIMOC1, UGGT1, KLHL20, ANAPC1, MSL2, DIAPH3, ATXN7, TCTN1, NOL8, TP53BP1, TPR, UGT1A1, RNF34, MED13, ZNF93, RTTN, NUP214, ARFGEF1, ODCP, ZNF592,
CPAP, ERV3-1, ETV6, MTPAP, TNRC6A, ZCCHC14, OTULIN, PARP11, ICE2, ZNF644, CEP95, RP11-274B21.1, ECD, RP11-244H3.4, APC, RELCH, SESTD1, KDM5A, PCDHGB7, AKAP10, RP11-449H3.3, APAF1, BRPF3, BLTP3B, AGO1

Transcription factor: HIVEP1 (HIVEP zinc finger 1)
